Organism: Homo sapiens
Source: Enrichr library DisGeNET
Set type: genes associated with a disease
Resource: https://www.disgenet.org

Genes (16):
SERPINE1, ZNF365, TNF, TLR4, PHOX2B, HLA-DRB1, TLR1, CCR9, NOD2, CSF2, STAT3, CCL25, TCF4, TCF7L2, TLE1, RBM45

Gene set: Ileal Diseases
